GO term: mitochondrial [4Fe-4S] assembly complex
Species: Xenopus tropicalis
Database: Gene Ontology annotations
Description: A protein complex capable of condensing two 2Fe-2S clusters into one 4Fe-4S center in mitochondria. In S. cerevisiae, it consists of Isa1 and Isa2. In humans it consists of ISCA1 and ISCA2. Additional proteins may be present.
Identifier: GO:0120510
Synonyms: ISA complex
Parent terms: is a mitochondrial protein-containing complex; is a iron-sulfur cluster assembly complex
Aspect: cellular component
Evidence codes: IEA electronic annotation

Genes annotated directly (1):
- isca2 (iron-sulfur cluster assembly 2): part of, IEA
